# phosphatidylserine binding

Organism: Homo sapiens
Source: miEAA, miRPathDB GO Molecular function mature

microRNAs (1):
hsa-miR-92a-3p
